Organism: Homo sapiens
Source: ChEA3 tissue library, lung
Content: genes co-expressed with the factor in samples of this tissue

Co-expressed genes (300):
RC3H2, MTX3, NR2C2, HERC2, MIB1, ZNF326, NSD1, SMAD5, ZNF609, ECPAS, SMCR8, MGA, KIF1B, KIAA1549, CAMSAP1, PANK3, ARFGEF2, CLCN3, VIRMA, FZD3, MDN1, ADGRA3, IRGQ, TNPO1, BRWD3,
DDI2, GPATCH2L, TASOR2, ANKIB1, CNOT1, MED13, PBX1, BLTP2, NF1, CLCN5, ACACA, NSUN5P1, HERC2P9, VHL, MAVS, ARHGAP21, SLMAP, UGGT1, FAM20B, PIKFYVE, NCOA6, TFDP2, ZBTB39, INTS2, NSD2,
TLK2, RFX7, CHD8, CBX5, TCF20, HUWE1, FAM186B, PPIP5K1, GTF2I, TMEM65, TASOR, MYEF2, ZNF780B, ALG10B, CAMSAP2, BCL7A, NBPF9, WASH5P, NPEPPS, GEN1, TAS2R13, DPY19L3, CCDC85C, ZNF507, LHX4,
TNRC6A, ZC3H12C, PRR14L, CCNT1, GTF3C4, UBR5, SLC10A5, ITSN1, CRACD, GXYLT1, IPO9, MTOR, PRKAA2, STRN, GJC1, MOB1B, EIF3A, MBTD1, XPO1, TRIP12, CLASP2, JADE3, LARP1, USP9YP3, MTCL2,
SELENOI, DNAJC16, FAN1, TAF1, PRKCA, TET3, PTPDC1, ZKSCAN1, EIF4B, ZZEF1, EIF2AK2, ANAPC1, TOP2B, HECTD4, TSC1, RP11-385D13.1, RALGAPB, CLDN20, USP32, ATG2B, UBXN7, ZNF621, TNKS, VASH2, ABRAXAS1,
ATRN, BTBD7, WDR11, USP22, CTCF, TEAD1, ZNF264, USP46, ICE1, STOX2, ZC3H11A, USP34, PTPN11, BAZ1B, SPATA31H1, AGO1, UBE4B, FBXW2, TP53BP1, SP1, IGF1R, NOP14, XPO7, C19orf44, GPR161,
ZNF510, PCNX4, APPBP2, SMAD2, MSL1, ADAM10, AP4E1, ICE2, UBN2, ZMYM4, RIF1, FAM168B, MFN1, FANCC, FOXK2, DUXAP9, SLC10A1, PCDHA10, LRP8, COX4I1P2, ANKRD11, MPRIP, CPSF2, EYA4, POPDC1,
CEP97, RBM12B, SH3GL1P1, NPHP3, BMPR1A, RBAK, SMG1, ZNF776, ZFYVE26, AGAP1, CMTM4, ZNF532, CTD-3006G17.2, PFKM, ACIN1, LCOR, KIAA0232, TRRAP, TAOK1, CLASP1, KCTD3, MED13L, SUPT6H, AVL9, CHML,
RPL23AP17, FUBP3, CDYL, RP11-219A15.1, MAPK6, ARHGAP11B, USP24, TRPM7, DYNC1H1, RCN2, ZBTB40, ARHGAP35, CNOT6, ZDBF2, PTPRS, CTD-2623N2.3, PRRC2B, EP400, ZNF286A, TRIM66, FAT1, NUP50, GSTCD, SMC6, SLTM,
PFN1P2, TUBGCP4, IPO7, MED22, RABGAP1, QRICH2, HPS4, TRMT112P1, RGP1, CHD4, AL589743.1, LIG3, SMCO1, ZNF514, ROCK2, CBX2, AFF4, USP31, TMED8, AC027612.1, BPTF, WDFY3, ZNF300, OPA1, RP11-485M7.1,
CDK5RAP2, ABI2, ATP2A2, NEO1, PSD3, RP11-797H7.1, ZMYM2, SLC7A1, BOD1L1, TBC1D16, PMP2, FEM1B, MYL10, ENTPD4, KNTC1, ZFP30, SETD5, KANSL3, DHX9, ZNF736P1Y, STXBP5, PARD3, RP11-113K21.1, AC007387.2, TMEM181,
MBTPS2, MCFD2, SOCS4, HGFAC, ZBED6, RP11-97F8.1, ASAP2, FLVCR1, ZNF618, PTCHD3P2, ZC3H14, AC080002.1, RPS3P1, DEFB133, MAPKAPK5, NIPA1, CLTC, SIN3A, DIP2B, MEGF8, USP9X, NCR3LG1, DLG5, AC024937.6, RPL29P12

Transcription factor: ZSCAN29 (zinc finger and SCAN domain containing 29)
